GO term: mRNA 5'-cap (guanine-N7-)-methyltransferase activity
Species: Canis lupus familiaris
Database: Gene Ontology annotations
Description: Catalysis of the reaction: S-adenosyl-L-methionine + G(5')pppR-RNA = S-adenosyl-L-homocysteine + m7G(5')pppR-RNA. m7G(5')pppR-RNA is mRNA containing an N7-methylguanine cap; R may be guanosine or adenosine.
Identifier: GO:0004482
Parent terms: is a N-methyltransferase activity; is a mRNA methyltransferase activity
Aspect: molecular function
Evidence codes: IBA biological aspect of ancestor; IEA electronic annotation

Genes annotated directly (3):
- A0A8I3PGD2: enables, IEA; IBA
- A0A8I3PNT1: enables, IEA; IBA
- RNMT (RNA guanine-7 methyltransferase): enables, IEA; IBA
